Organism: Homo sapiens
Source: Harmonizome
Gene-disease associations curated from genetic association studies

CHRM5, GABRB2, GAD1, MAPK1, MPDZ, PPP1R1B (alcohol consumption; Behaviors associated with the ingesting of alcoholic beverages, including social drinking. (Experimental Factor Ontology, EFO_0004329))
TP53 (chromosome deletion; leukemia, lymphocytic, chronic, b-cell; disease cluster belonging to disease group cancer (Genetic Association Database))
MBL2 (mbl2 serum levels; disease cluster belonging to disease group normalvariation (Genetic Association Database))
RET (hereditary medullary thyroid carcinoma; disease cluster belonging to disease group cancer (Genetic Association Database))
HSD3B1, HSD3B2 (hereditary and sporadic prostate cancer susceptibility.; disease cluster belonging to disease group cancer (Genetic Association Database))
BRAF, KRAS, PIK3CA (colorectal cancer; stomach cancer; disease cluster belonging to disease group cancer (Genetic Association Database))
FTO (hyperphagia; obesity; disease cluster belonging to disease group metabolic (Genetic Association Database))
IL10, TNF (gastritis; helicobacter infections; lymphoma, b-cell, marginal zone; metaplasia; stomach neoplasms; disease cluster belonging to disease group cancer (Genetic Association Database))
PDE11A (adrenal cortex neoplasms; adrenocortical adenoma; precancerous conditions; disease cluster belonging to disease group cancer (Genetic Association Database))
POMC (normal variation in leptin levels; disease cluster belonging to disease group normalvariation (Genetic Association Database))
CAPN10, HNF1A, PPARG, SELE (diabetes, type 2; nephropathy, diabetic; disease cluster belonging to disease group metabolic (Genetic Association Database))
HFE (arthritis; diabetes complications; heart diseases; hemochromatosis; iron overload; liver diseases; disease cluster belonging to disease group unknown (Genetic Association Database))
GSTM1, GSTM3, GSTP1, GSTT1 (ototoxicity; disease cluster belonging to disease group other (Genetic Association Database))
HBA1 (thalassemia, alpha)
F2, F5 (retinal vein occlusion; thrombophilia; thrombosis; disease cluster belonging to disease group vision (Genetic Association Database))
HLA-DRB1 (arthritis, rheumatoid; carotid artery diseases; disease cluster belonging to disease group immune (Genetic Association Database))
APOE (rapid motor decline; disease cluster belonging to disease group aging (Genetic Association Database))
TRPC1 (diabetes mellitus, type 1; diabetes mellitus, type 2; diabetic nephropathies; hypertension; kidney failure, chronic; disease cluster belonging to disease group cardiovascular (Genetic Association Database))
ADRB2 (beta-agonist dependence; disease cluster belonging to disease group other (Genetic Association Database))
LGALS2 (arthritis, rheumatoid; hypertension; myocardial infarction; disease cluster belonging to disease group immune (Genetic Association Database))
F2, F5, MTHFR (abruptio placentae; placenta abruptio; pregnancy complications; thrombophilia; disease cluster belonging to disease group reproduction (Genetic Association Database))
CRY2 (adenocarcinoma; breast neoplasms; lymphoma, non-hodgkin; disease cluster belonging to disease group cancer (Genetic Association Database))
ERAP1, ERAP2 (inflammation; rheumatoid spondylitis; spondylitis, ankylosing; disease cluster belonging to disease group unknown (Genetic Association Database))
MLH1, MSH2 (carcinoma, renal cell; kidney neoplasms; microsatellite instability; disease cluster belonging to disease group cancer (Genetic Association Database))
ABCB1, CYP2C19, CYP2C9, CYP2D6 (phenytoin levels; disease cluster belonging to disease group pharmacogenomic (Genetic Association Database))
IL10 (hepatitis b; liver failure, acute; disease cluster belonging to disease group infection (Genetic Association Database))
GNB3, IL10 (infection; sudden infant death; disease cluster belonging to disease group infection (Genetic Association Database))
EPHX2, MMP3, NUMB, UTP20 (coronary artery calcification; Calcification, that is, pathological deposition of calcium salts, affecting the coronary arteries. (Human Phenotype Ontology, HP_0001717))
SNAP25 (neoplasms ; osteoporosis; alzheimer diseasey; cardiovascular diseases; metabolic syndrome x; diabetes complications; disease cluster belonging to disease group cancer (Genetic Association Database))
ACE (lung diseases, interstitial; pulmonary fibrosis; disease cluster belonging to disease group unknown (Genetic Association Database))

Collection: GAD Gene-Disease Associations
